# cellular response to reactive nitrogen species

Organism: Rattus norvegicus
Source: Gene Ontology annotations
Aspect: biological process
Evidence codes: IDA direct assay; IEA electronic annotation; ISO sequence orthology; ISS sequence or structural similarity

Any process that results in a change in state or activity of a cell (in terms of movement, secretion, enzyme production, gene expression, etc.) as a result of a reactive nitrogen species stimulus.

Genes annotated directly (3):
- Stat6 (signal transducer and activator of transcription 6): involved in, IDA PMID:22504638
- Map3k5 (mitogen-activated protein kinase kinase kinase 5): acts upstream of or within, ISO
- Thap4 (THAP domain containing 4): involved in, ISS; IEA; ISO

Further genes annotated to more specific terms (29):
- Foxo1 (forkhead box O1)
- Traf2 (Tnf receptor-associated factor 2)
- Aqp1 (aquaporin 1)
- Atp5f1a (ATP synthase F1 subunit alpha)
- Thbs1 (thrombospondin 1)
- Bcl2l1 (Bcl2-like 1)
- Sftpc (surfactant protein C)
- Mb (myoglobin)
- Mapk8 (mitogen-activated protein kinase 8)
- Tpo (thyroid peroxidase)
- Dpep1 (dipeptidase 1)
- Cflar (CASP8 and FADD-like apoptosis regulator)
- Hnrnpd (heterogeneous nuclear ribonucleoprotein D)
- Bcar1 (BCAR1 scaffold protein, Cas family member)
- Kcnc2 (potassium voltage-gated channel subfamily C member 2)
- Crp (C-reactive protein)
- Ptpn1 (protein tyrosine phosphatase, non-receptor type 1)
- Crk (CRK proto-oncogene, adaptor protein)
- Ppargc1a (PPARG coactivator 1 alpha)
- Sftpb (surfactant protein B)
- Atp5f1c (ATP synthase F1 subunit gamma)
- Hif1a (hypoxia inducible factor 1 subunit alpha)
- Gata5 (GATA binding protein 5)
- Rasd1 (ras related dexamethasone induced 1)
- Ccna2 (cyclin A2)
- Sftpa1 (surfactant protein A1)
- Gucy1b1 (guanylate cyclase 1 soluble subunit beta 1)
- Aifm1 (apoptosis inducing factor, mitochondria associated 1)
- Dnm2 (dynamin 2)

Identifier: GO:1902170
Parent terms: is a cellular response to nitrogen compound
Child terms with annotated genes: cellular response to nitrite (2); cellular response to nitric oxide (27)
